hypotrichosis
Homo sapiens, Enrichr library OMIM Expanded

Set type: genes associated with a disease
Resource: http://www.omim.org/downloads

Genes (87):
- PTGIR (prostaglandin I2 receptor)
- CAV1 (caveolin 1)
- CREB1 (cAMP responsive element binding protein 1)
- PIK3R1 (phosphoinositide-3-kinase regulatory subunit 1)
- GNAS (GNAS complex locus)
- AXIN2 (axin 2)
- ARHGEF4 (Rho guanine nucleotide exchange factor 4)
- APC (APC regulator of Wnt signaling pathway)
- GNAQ (G protein subunit alpha q)
- HNF1A (HNF1 homeobox A)
- LIPH (lipase H)
- IQGAP1 (IQ motif containing GTPase activating protein 1)
- CEBPA (CCAAT enhancer binding protein alpha)
- LHB (luteinizing hormone subunit beta)
- ADCY1 (adenylate cyclase 1)
- HSP90AA1 (heat shock protein 90 alpha family class A member 1)
- PLAG1 (PLAG1 zinc finger)
- RELA (RELA proto-oncogene, NF-kB subunit)
- KPNA2 (karyopherin subunit alpha 2)
- LHCGR (luteinizing hormone/choriogonadotropin receptor)
- ADCY5 (adenylate cyclase 5)
- GTF2B (general transcription factor IIB)
- RGS18 (regulator of G protein signaling 18)
- POU2F1 (POU class 2 homeobox 1)
- CAV3 (caveolin 3)
- HMGA2 (high mobility group AT-hook 2)
- ADRB2 (adrenoceptor beta 2)
- APCDD1 (APC down-regulated 1)
- LPAR6 (lysophosphatidic acid receptor 6)
- ARNT (aryl hydrocarbon receptor nuclear translocator)
- CDX2 (caudal type homeobox 2)
- CSNK2A2 (casein kinase 2 alpha 2)
- BUB1 (BUB1 mitotic checkpoint serine/threonine kinase)
- PPP2CA (protein phosphatase 2 catalytic subunit alpha)
- GNAI2 (G protein subunit alpha i2)
- DRD2 (dopamine receptor D2)
- HR (HR lysine demethylase and nuclear receptor corepressor)
- CDSN (corneodesmosin)
- ST14 (ST14 transmembrane serine protease matriptase)
- TGIF1 (TGFB induced factor homeobox 1)
- AHR (aryl hydrocarbon receptor)
- SMAD1 (SMAD family member 1)
- ADORA2A (adenosine A2a receptor)
- CREBBP (CREB binding lysine acetyltransferase)
- CDK1 (cyclin dependent kinase 1)
- HNF1B (HNF1 homeobox B)
- HNF4A (hepatocyte nuclear factor 4 alpha)
- ADCY2 (adenylate cyclase 2)
- OPRD1 (opioid receptor delta 1)
- PRKACA (protein kinase cAMP-activated catalytic subunit alpha)
- IGF1R (insulin like growth factor 1 receptor)
- CSNK2A1 (casein kinase 2 alpha 1)
- NR2F1 (nuclear receptor subfamily 2 group F member 1)
- EGFR (epidermal growth factor receptor)
- GIPC1 (GIPC PDZ domain containing family member 1)
- PTK2 (protein tyrosine kinase 2)
- PTPRU (protein tyrosine phosphatase receptor type U)
- CXCR2 (C-X-C motif chemokine receptor 2)
- CRHR1 (corticotropin releasing hormone receptor 1)
- CCND1 (cyclin D1)
- TSHR (thyroid stimulating hormone receptor)
- DRD1 (dopamine receptor D1)
- SOX18 (SRY-box transcription factor 18)
- VIPR1 (vasoactive intestinal peptide receptor 1)
- NCOR2 (nuclear receptor corepressor 2)
- AKAP13 (A-kinase anchoring protein 13)
- STAT3 (signal transducer and activator of transcription 3)
- AIP (AHR interacting HSP90 co-chaperone)
- EP300 (EP300 lysine acetyltransferase)
- CTBP1 (C-terminal binding protein 1)
- JAK2 (Janus kinase 2)
- NFKB1 (nuclear factor kappa B subunit 1)
- JAK1 (Janus kinase 1)
- FUS (FUS DNA/RNA binding protein)
- PTPRK (protein tyrosine phosphatase receptor type K)
- FOS (Fos proto-oncogene, AP-1 transcription factor subunit)
- TFAP2A (transcription factor AP-2 alpha)
- CTNNB1 (catenin beta 1)
- THRA (thyroid hormone receptor alpha)
- MEN1 (menin 1)
- TSHB (thyroid stimulating hormone subunit beta)
- CGA (glycoprotein hormones, alpha polypeptide)
- NHERF1 (NHERF family PDZ scaffold protein 1)
- DSG4 (desmoglein 4)
- HDAC2 (histone deacetylase 2)
- PTPN13 (protein tyrosine phosphatase non-receptor type 13)
- PPARA (peroxisome proliferator activated receptor alpha)
